Organism: Rattus norvegicus
Source: Rat Genome Database, Mammalian Phenotype annotations

Genes whose perturbation gives this phenotype (2):
- Sv2a (synaptic vesicle glycoprotein 2a): PMID:27265781
- Cacna1e (calcium voltage-gated channel subunit alpha1 E): PMID:20638246

Phenotype: increased kindling response
increased epileptogenic changes, normally induced by daily sub threshold electrical brain stimulation
Identifier: MP:0020424
Synonyms: enhanced kindling behavior; enhanced kindling response; increased kindling behavior
Parent terms: is a abnormal kindling response
